# Glioma

Organism: Homo sapiens
Source: Harmonizome dataset HuGE Navigator Gene-Phenotype Associations
Set type: phenotype
Association: gene-phenotype associations by automated GWAS curation
Measurement: genetic association by text-mining

A cell type cancer that has_material_basis_in glial cells and is located_in brain or located_in spine. (Human Disease Ontology, DOID_3070)

Genes (430):
ABCB1, ABCG2, ABHD16A, ACAA1, ACAD11, ADAM19, ADAM33, ADAP1, AHR, AKT1, ALAD, ALOX12, ALOX12B, ALOX15, ALOX15B, ALOX5, ALOX5AP, ALOXE3, APC, APEX1, APOA2, AR, ARCN1, ARFRP1, ATG9B,
ATM, ATRX, BCL2, BICRA, BMAL1, BPI, BRAF, BRCA1, BRCA2, BRIP1, BTBD2, C10orf88, C1D, C1QA, C1QB, C1QBP, C1QC, C1RL, C1S, C2, C3, C4BPA, C4BPB, C5, C5AR1,
C6, C7, C8A, C8B, C8G, C9, CASP8, CAT, CCDC26, CCL1, CCL11, CCL13, CCL18, CCL2, CCL20, CCL24, CCL26, CCL5, CCL7, CCL8, CCND1, CCNH, CCR1, CCR3, CCR4,
CCR6, CCR7, CCR8, CCR9, CD14, CD180, CD2, CD209, CD46, CD55, CD93, CDKN1A, CDKN2A, CDKN2B, CDKN2B-AS1, CFB, CHAF1A, CHEK1, CHEK2, CLCA1, CLCA2, CLOCK, CLPTM1L, CNR1, CNTNAP1,
CORO1C, CRADD, CRP, CRY1, CRY2, CSNK1E, CTLA4, CTNNB1, CXCL8, CXCR1, CXCR2, CYBA, CYP1A1, CYP1B1, CYP21A2, CYP24A1, CYP2E1, CYP2R1, DAB2, DCLRE1C, DEF6, DEFA3, DEFA4, DEFA5, DEFA6,
DEFB1, DEFB118, DEFB119, DEFB126, DEFB127, DHX33, DLG5, DMBT1, EGF, EGFR, EME1, EPHX1, ERBB2, ERBB3, ERBB4, ERCC1, ERCC2, ERCC4, ERCC5, ERCC6, F13A1, F5, FAS, FASLG, FCER1A,
FCER1G, FCER2, FCGR2A, FCGRT, FEN1, FGF2, FGFR1, FLJ90680, FLT3, FOXJ2, GC, GEN1, GGCT, GLS, GNAQ, GPR108, GPX1, GSTM1, GSTM3, GSTP1, GSTT1, H2AX, H3-3A, HES7, HGF,
HIF1A, HLA-A, HLA-B, HLA-C, HLA-DQB1, HLA-DRB1, HLA-DRB3, HMGA2, HNF1A, HRAS, HSPA6, ICAM1, ICAM2, ICAM3, ICAM4, ICAM5, IDH1, IDH2, IFNAR1, IFNAR2, IFNG, IFNGR1, IL10, IL11RA, IL12A,
IL12B, IL13, IL17C, IL1A, IL1B, IL22, IL22RA2, IL27, IL4, IL4R, IL5RA, IL6, IL7, INSL3, IRAK2, IRAK3, IRAK4, IRGM, ITGAL, ITGB2, JAK2, JAK3, KDR, KIT, KLHL30,
KLK1, KLK15, KLK2, KLK4, KLK6, KLK7, KLKB1, KRAS, LBP, LGALS3, LIG1, LIG4, LMAN1, LNX1, LOX, LPO, LRIG2, LRIG3, LRP5, LRPPRC, LRRC31, LTBR, LY6G6D, LY96, MAL,
MAP2K1, MAP2K2, MAP3K7, MASP1, MASP2, MBL2, MBP, MDM2, MEFV, MGMT, MIF, MIR146A, MIR149, MIR196A2, MMP3, MPO, MRE11, MSH2, MTHFR, MTR, MTRR, MUC6, MUC7, MUS81, MUTYH,
MYB, MYBL1, MYD88, MYRIP, NAB2, NADSYN1, NAT2, NBN, NCF2, NCF4, NDUFS2, NEIL1, NEIL2, NF1, NFKB1, NIPAL4, NOD1, NOD2, NOS1, NOS2, NOS3, NPAS2, NQO1, NUDT6, NUMBL,
OGG1, OR10J3, ORMDL3, PARP1, PCNA, PDCD10, PDGFRA, PER1, PER3, PFKFB2, PHLDB1, PIK3C2G, PIK3CA, POLB, POMT1, PON1, PPM1D, PPP3CA, PRKCA, PRKDC, PRMT8, PTEN, PTGDR, PTGDR2, PTK2,
PTK2B, PTPN11, PTPRZ1, RAC1, RAC2, RAD23B, RAD50, RAD51, RAD51B, RAD52, RAD54B, RAD54L, RAF1, RAG1, RAVER1, RBBP6, RPA3, RPA4, RPS4XP13, RTEL1, RTEL1-TNFRSF6B, SCAF4, SCGB1A1, SCNN1A, SECTM1,
SELE, SELP, SELPLG, SEM1, SENP3, SERPINB2, SERPINB3, SERPINC1, SERPINE1, SERPING1, SERPINI1, SETD2, SLC2A11, SLC2A4RG, SLC7A7, SMAD3, SMARCA2, SMARCA4, SOCS1, SOCS2, SOCS3, SOCS4, SOD1, SOD2, SOD3,
SOS1, SOX5, SPOP, SPP1, STAT1, STAT2, STAT3, STAT4, STAT5A, STAT5B, STAT6, SYK, TERC, TERT, TICAM1, TLR1, TLR10, TLR2, TLR3, TLR4, TLR6, TLR9, TMCO6, TNFRSF18, TNFSF18,
TNFSF9, TOLLIP, TP53, TRAM1, TREH, TSLP, TWF1, TWF2, TXN, TYK2, VCAM1, VDR, VEGFA, WDHD1, WHR1, WRN, WWOX, XDH, XPC, XRCC1, XRCC2, XRCC3, XRCC4, XRCC5, XRCC6,
ZBTB46, ZGPAT, ZNF350, ZNF76, ZP1
